KIF22
Homo sapiens, miEAA, NPInter mature

microRNAs (7):
hsa-miR-1251-5p, hsa-miR-143-3p, hsa-miR-149-3p, hsa-miR-23a-3p, hsa-miR-25-3p, hsa-miR-4770, hsa-miR-6088
